Disease: nonischemic cardiomyopathy
Species: Homo sapiens
Database: Rat Genome Database disease ontology annotations
Description: This is a form of cardiomyopathy that is are not related to known coronary artery disease.
Identifier: DOID:9003717
Synonyms: NICM; non-ischemic cardiomyopathy
Parent terms: is a cardiomyopathy
Evidence codes: IAGP association of genotype and phenotype

Genes annotated directly (10):
- LZTR1 (leucine zipper like post translational regulator 1): IAGP from ClinVar PMID:25741868
- SCN10A (sodium voltage-gated channel alpha subunit 10): IAGP from ClinVar PMID:25741868
- ACAD9 (acyl-CoA dehydrogenase family member 9): IAGP from ClinVar PMID:17576681
- DMD (dystrophin): IAGP from ClinVar PMID:25741868
- SCN5A (sodium voltage-gated channel alpha subunit 5): IAGP from ClinVar PMID:25741868
- LMNA (lamin A/C): IAGP from ClinVar PMID:23183350
- CASQ2 (calsequestrin 2): IAGP from ClinVar PMID:25741868
- FKRP (fukutin related protein): IAGP from ClinVar PMID:24139536
- TTN (titin): IAGP from ClinVar PMID:25741868
- KCNH2 (potassium voltage-gated channel subfamily H member 2): IAGP from ClinVar PMID:20851114
